Organism: Homo sapiens
Source: Harmonizome dataset TISSUES Experimental Tissue Protein Expression Evidence Scores
Set type: tissue
Association: protein-tissue associations by integrating evidence from experimental studies
Measurement: association by data aggregation

Genes (618):
NUMA1, HSPG2, NHERF4, AHNAK2, GPI, FLNC, FLNB, NRIP1, APOB, SPTBN2, NCF1, DDI1, LAMA2, COL12A1, MACF1, INA, FASN, NCOA7, CLTC, MYH6, ITIH1, FLNA, MAP1A, CST3, TF,
AKAP9, ATP1B2, TUBA4A, GFAP, RPL41, HSPA1A, AKAP12, CLU, RPL4, PYGB, DNASE1L3, S100B, A2M, JUNB, APLP1, MBP, UBC, RPL10, UBB, NEFL, NEFH, CKB, SPARC, LAMC1, FTH1,
SPTB, AHNAK, EEF2, IFITM2, ALDOC, EEF1A1, CRYAB, VCL, UTRN, SPTA1, PEA15, DUSP1, HBA2, IRF7, PSAP, TMSB4XP4, H1-4, PLP1, NDRG1, GLUD2, GJA1, SAP18, GPR75, JUND, EHD1,
PTMAP7, NDRG2, NHP2, SPMIP2, MUC2, FGL2, PDIA3, GLUD1, GCDH, SRI, ERG28, EOLA2, LCE1D, SOX9, CD99, SEPTIN4, SEPTIN3, SEPTIN2, NFE2L1, ATP6V1F, ALB, ST13, ADAMTS1, ADAMTS4, YARS1,
CFL1, CFL2, LDHA, SCCPDH, CD14, RAD23A, CUTA, PTMS, GOLGA7, SOX2, CSRP1, MX1, RPL32, ATF4, SDF4, BHLHE40, BSG, COA3, VAMP1, VAMP3, VAMP2, PLEKHB1, FBXO7, SIRT2, CCT3,
MIR9-1HG, ATN1, RPL35, RPL39, MX2, CRIP2, CD63, C1QB, SPP1, CD74, ARRDC4, ARRDC3, TNS1, TPM4, TJP2, TJP1, PNRC2, GAPDH, EIF4G2, PCDH9, TOB1, ATP1B1, FRMD8, PACS2, NF1,
STRIP1, USF2, SLIRP, DYNC1H1, MTSS2, PNMA1, MAP7D1, SOX10, CAPNS1, QKI, RTN4, NOXO1, CCL2, GJB1, AADACL2, RPL27A, RPL13A, LRPPRC, MSN, CLPTM1, PRX, VEZF1, RPLP1, RPLP0, KTN1,
PJA2, DDR1, NUP210L, CCN2, HADHA, PCDHB6, C3, MYC, HSPA12B, HSPA12A, RTL8C, AMOT, GPM6B, TAF10, LAMA5, DYNLRB1, C1QC, BHLHE41, SERPING1, LY6E, THBS1, HSP90AA1, HSPA5, ATP6V1G2, SYT11,
CP, AP3B2, NFKBIA, SRP9, NUCB1, SOCS3, PTN, PGRMC1, DDX17, WBP11, PMP22, PCSK1N, PRG4, PRG1, ARL8A, CNTN1, HSPA8, KHDC4, TPT1, MYH9, APLP2, CLDN11, FKBP8, GM2A, NFASC,
SPTAN1, EIF4B, SND1, RPL10A, BGN, MYO5A, STAT3, MT3, ALDOA, SPCS2, TECR, FOXC1, RPS4X, SLC25A6, KIF5B, RPS5, RPS3, RPS2, RPS9, RPS8, RPSA, RPL29, RPL28, RPL26, RPL21,
SLC2A1, GOT2, MTHFD1, ATP6V1B2, RAB11B, MRFAP1, RDX, DHCR24, PARK7, VIM, AP2M1, DAO, AGL, AGT, MAF, MAL, COL1A1, ARF3, ARF1, CLIP3, COX6B1, PCDHB13, NUCLEOLIN, SLC22A17, IFI27L2,
FEZ1, ATP6AP1, SYNJ1, GNAI2, PCDHB14, RPS13, KIF5A, RPS11, RPS16, RPS15, RPS18, RRAGA, PTPRS, CLIP2, CLGN, SAT1, NSF, TPTE, ADAR, PCBP1, TRIR, SPARCL1, MYOF, MYO6, LENG8,
GABARAPL3, GABARAPL2, GSN, PABPC1, IDS, ID2, IL6, RPL19, COL6A3, SLPI, TMSB4XP8, HSP90AB1, PA2G4, POLR2E, SGK1, HLA-DRA, MIR1244-1, VAT1, STXBP1, STXBP2, RPL15, RPL11, RPL13, RPL18, ELOB,
HMGN2, ENO2, RAB5C, RAB5B, CLDND1, RABAC1, RPS26, RPS27, RPS24, RPS23, RPS20, RPS28, RPS29, TMBIM6, TMBIM1, TMSB4X, COX6A1, PGK1, SOD1, SOD2, DYNLL1, DYNLL2, EGR1, DNASE1L1, SFRP2,
SFRP4, COL1A2, COL6A1, WBP2, WBP1, SNCG, DDX24, RPL37A, AP2B1, FOS, AEBP1, CKAP5, SLAIN1, OS9, EDF1, FIS1, QDPR, PTGIR, LAPTM4A, AQP4, RACK1, S100A10, PRKCSH, MT2A, DKK3,
TUBB, CERS2, CERS1, PTTG1IP, UBE2L3, RTBDN, VPS52, HNRNPU, HNRNPK, CD59, HIPK2, EEA1, SERINC3, EEF1G, RPL8, RPL6, RPL5, SCD, ACO2, ITM2C, UGT8, ITM2B, KLF2, GRINA, PTCH1,
TIMP1, C4B, FTL, HLA-B, SRCIN1, CRABP1, GDI1, FAIM2, TRMT112, KCTD12, TUBA1A, STOM, MOBP, EEF1A2, CALR, PFN2, MGP, LAMB2, CALM2, TAGLN, NPC2, BTG2, VPS13C, COL14A1, RPL12,
MTCH1, ODAD4, ENO1, MCL1, MAP1B, RPL18A, PPT1, GBX2, PLTP, DCXR, DCN, THRA, GLUL, USP11, TSPYL1, CNBP, YWHAH, YWHAE, PLD3, PPIA, ITGB4, HNRNPL, GADD45B, MAP4, AARS1,
TRAPPC1, MUC4, KLK6, UBA1, CTSD, TLE5, HSPA4L, MOG, RGS1, DDA1, SMARCC2, SLC38A2, YBX1, STIP1, UBA52, HNRNPA0, HNRNPA1, HOXA7, HSPD1, TPI1, CTSB, IGF2, DNAJB1, CEBPD, FXYD5,
FXYD1, GPRC5B, RHOC, RHOB, NPR3, NR2F1, PFKFB3, RNASE1, SGCB, CNTN2, RPL37, RPL31, NR4A1, NDUFB8, CSNK2B, CIRBP, PADI2, CBR1, ANXA5, HEPACAM, GATM, UCHL1, NPEPPS, RAB7A, HNRNPUL1,
LPL, KIF1A, ZFP36, ICAM1, NEFM, EIF4EBP2, DBNDD2, ANKRD40, KANSL1, TP53INP2, MPZ, ZFP36L1, ZFP36L2, IL6ST, HSP90B1, LIMD2, DAAM2, HLA-DRB4, FN1, ROGDI, SLC44A2, SLC35B2, IGFBP6, S100A1, TCFL5,
IFI6, CAP1, RASSF2, CYBRD1, P4HB, ABCA2, TNFSF4, GOLIM4, ATP1A3, ATP1A2, ATP1A1, DPYSL2, DPYSL3, HLA-DPA1, RAC1, VCP, LGALS1, MTURN, TERF2, RPS3A, B2M, LGALS3BP, LMNB2, PMP2, TTYH1,
TTYH2, ERMN, ATP5F1B, ATP5F1D, KRT10, CMTM5, ALDH1L2, HSPB1, FOSB, PRNP, ACLY, PRPF8, PREPL, APOE, PHLDA1, CCN3, APP, PMS2P5, TXNIP, SBDS, AP2A1, BRD2, SRRM2, OGFRL1, DYNC1LI2,
H3-3B, ATP5F1A, MARCKS, SPTBN1, APOD, TMSB10, PPDPF, CANX, KCNJ10, PKM, ATP6V0C, LAMP1, ALDH2, EIF3C, BCAS1, CD81, NCAM1, ARL6IP5, ARL6IP1, PRKAR1A, PLEKHH1, TKT, BTF3, GSTP1, FGF17,
PURA, PTGDS, TBCB, TIMP2, DDX5, HLA-C, HLA-E, MGAT5B, PAQR8, PAQR6, FADS2, CARNS1, AP1S2, SF1, ACTB, MMP2, JUN, EIF3A

Gene list: spinal cord
The cord of nervous tissue that extends from the brain lengthwise along the back in the vertebral canal, gives off the pairs of spinal nerves, carries impulses to and from the brain, and serves as a center for initiating and coordinating many reflex acts. (BRENDA Tissue and Enzyme Source Ontology, BTO_0001279)
